microRNA set: intermediate filament organization
Species: Homo sapiens
Database: miEAA, miRPathDB GO Biological process mature

microRNAs (1):
- hsa-miR-138-5p
